Organism: Mus musculus
Source: miEAA, GO Annotations indirect mature

microRNAs (21):
mmu-miR-136-5p, mmu-miR-143-3p, mmu-miR-149-5p, mmu-miR-15a-5p, mmu-miR-19b-3p, mmu-miR-24-3p, mmu-miR-297a-5p, mmu-miR-340-5p, mmu-miR-342-3p, mmu-miR-344d-3p, mmu-miR-344e-3p, mmu-miR-34b-5p, mmu-miR-377-3p, mmu-miR-410-3p, mmu-miR-466d-5p, mmu-miR-466i-5p, mmu-miR-466k, mmu-miR-466l-3p, mmu-miR-466l-5p, mmu-miR-541-5p, mmu-miR-96-3p

microRNA set: insulin-like growth factor II binding (GO:0031995)
